Set: SHC-mediated cascade:FGFR1 R-HSA-5654688
Species: Homo sapiens
Database: Enrichr library Reactome 2022
Set type: genes taking part in a curated pathway
Resource: https://reactome.org/download-data

Genes (20):
FGF1 FGF10 FGF13 FGF17 FGF20 FGF22 FGF23 FGF3 FGF4 FGF5 FGF6 FGF8 FGF9 FGFR1 GRB2 HRAS KL NRAS SHC1 SOS1
